# lysergide

Organism: Rattus norvegicus
Source: DrugCentral

Targets (6):
- Htr1a (5-hydroxytryptamine receptor 1A): pKi 8.3; gpcr
- Htr2a (5-hydroxytryptamine receptor 2A): pKi 8.46; gpcr
- Htr2b (5-hydroxytryptamine receptor 2B): pKi 8.6; gpcr
- Htr2c (5-hydroxytryptamine receptor 2C): pKi 8.42; gpcr
- Htr6 (5-hydroxytryptamine receptor 6): agonist; pKi 8.7; gpcr
- Htr7 (5-hydroxytryptamine receptor 7): pKi 8.7; gpcr
